# pregnancy complications, infectious; vaginosis, bacterial

Organism: Homo sapiens
Source: Harmonizome dataset GAD Gene-Disease Associations
Set type: disease
Association: gene-disease associations curated from genetic association studies
Measurement: genetic association by data aggregation from genome-wide association and other genetic association studies

disease cluster belonging to disease group reproduction (Genetic Association Database)

Genes (9):
- TLR1 (toll like receptor 1)
- LY96 (lymphocyte antigen 96)
- TLR2 (toll like receptor 2)
- LBP (lipopolysaccharide binding protein)
- SIGIRR (single Ig and TIR domain containing)
- TLR6 (toll like receptor 6)
- CD14 (CD14 molecule)
- NOD2 (nucleotide binding oligomerization domain containing 2)
- TLR4 (toll like receptor 4)
